# PRKCA (protein kinase C alpha)

Organism: Homo sapiens
Source: KEA3, GTEx.coexp library
Content: genes co-expressed with the kinase across GTEx samples

Co-expressed genes (300):
NDRG2, SORCS2, AMZ1, NDP, TSPAN7, FAM181B, RANBP3L, ADGRB1, ADGRB2, CACNG7, HHIPL1, AHCYL1, SRI, MAPK8IP1, MT3, DDAH1, GLUD1, HEPACAM, NRSN2, PCYT1B, CDH20, OMG, SCD5, CRB1, GNB1,
DTNA, WDFY3-AS2, GET1, MAPK10, PSD, TUBB2B, FAM168A, CASKIN1, PRXL2B, DLL3, POU3F3, IDS, GNA12, LHX2, TMEM132A, NECAB1, SLC1A2, NR2F1-AS1, RAP2A, SORCS3, AGAP1, APC, CTXND1, ITPKB, AK5,
CTNND2, BBS2, GRM3, CLIP3, SLITRK5, GABBR1, LOH12CR2, C1QL1, C18orf32, SOX2, BRINP2, ACBD7, ANKS1B, LYPD1, LRRC7, MTSS2, STMN3, SERINC1, APC2, TTYH1, PTPRZ1, ARNT2, TMOD2, NIM1K, TMEM132B,
ATP1A2, SHISA7, HDHD2, PLCB1, NCAM1, MRFAP1, ARL3, CTNNA2, DLG2, SLC25A23, ALDH7A1, SEPTIN7, GDF11, LSAMP, NRCAM, SLC1A3, TSC22D4, NCS1, GNAQ, MMP17, PHYHIPL, ENOPH1, LIX1, LRRTM4, FAM171B,
CADM4, KCNIP1, RAP1GDS1, KCNN1, FXYD7, NTRK2, MAP3K10, PLEKHB1, HSD11B1L, PALM, BRD3OS, LYPD6, MEGF8, PTPRA, NSMF, SLC6A1, TMEFF1, GPRC5B, AQP4, PPFIA2, POLR3H, PSMG3-AS1, GPM6B, GRIK4, NR2E1,
ITM2C, DPF1, PFN2, MAGI2, CPNE6, CCDC106, PAAF1, NKAIN4, AIFM3, BAALC, ARHGEF26-AS1, DSCAM, SNX32, PLPPR5, RASL10A, PPP1R9A, GPC5, ARF3, ITPK1, CBX6, PANTR1, LRFN5, RAPGEF4, CDIP1, PPP2CB,
PEA15, LGI1, FBXO2, CHST10, OPHN1, KCNJ10, GABRG1, C3orf70, SFXN5, NPAS3, GNAO1, BCAN, ARL6IP1, B3GAT1, ASTN1, OLIG2, PCDH9, SDC3, PON2, SNPH, ADCYAP1R1, GRIA3, ZNF428, STUM, PPP2R2C,
KCNK4, SLC39A12, BDNF-AS, LYRM9, CADM2, MEGF10, C1orf216, EPB41L1, VXN, MCF2L2, FOXG1, GDF1, ENHO, CSMD2, BRINP1, NRG3, DPYSL2, USP46, FGF1, DNAL1, SERP2, MIR9-2HG, THRA, MIR9-1HG, MORN4,
ETNPPL, MAP1A, SYT11, WASF3, BMPR1B, CDH4, LHFPL3, TNR, SLC25A18, NGRN, SCRN1, CNIH2, KBTBD11, CAMK2N1, C1QL2, SLITRK2, CSPG5, NRXN1, SEPTIN3, ASPNAT, NCAM2, CLIP2, ABI2, FAIM2, QKI,
MED29, SMIM10L2A, OSTM1-AS1, FAM107A, IL17D, CALM2, SCG3, NACC2, OBI1-AS1, C12orf76, CACNG8, KCNMB4, PRTFDC1, KIF1A, HACD3, B4GALNT4, MMD2, DCLK2, MTA3, TMEM121, GABRA2, SMIM45, AJAP1, TBCB, FMN2,
LINC01114, FAM120C, PMP2, STOX1, BRSK1, GAREM2, SOX8, PPP5D1P, PSD2, NKAIN3, IGIP, ADAP1, LRRTM1, POU3F2, LINC00641, GRID1, NCAN, NUDT3, TAFA5, LANCL2, NLGN3, JPH3, WSB2, MLC1, CRB2,
DEAF1, NTSR2, JAKMIP2, CIT, LY6H, FAM171A1, LRRC4B, DPP10, TMEM271, GMFB, PRNP, YWHAE, METRN, RFTN2, SHISA9, GPR37L1, KIAA0930, PPP2R2B, SLC35F1, RIMS2, KIF3C, LRRC4C, PHACTR3, NORAD, ELFN2
